Pathway: magnesium salicylate pharmacodynamics pathway
Species: Homo sapiens
Database: Rat Genome Database Pathway Ontology annotations
Identifier: PW:0002530
Parent terms: is a magnesium salicylate drug pathway
Evidence codes: EXP inferred from experiment

Genes annotated directly: EXP from SMPDB (29):
- AKR1C3 (aldo-keto reductase family 1 member C3)
- ALOX12 (arachidonate 12-lipoxygenase, 12S type)
- ALOX12B (arachidonate 12-lipoxygenase, 12R type)
- ALOX15 (arachidonate 15-lipoxygenase)
- ALOX15B (arachidonate 15-lipoxygenase type B)
- ALOX5 (arachidonate 5-lipoxygenase)
- CBR1 (carbonyl reductase 1)
- CYP2B6 (cytochrome P450 family 2 subfamily B member 6)
- CYP2C8 (cytochrome P450 family 2 subfamily C member 8)
- CYP2E1 (cytochrome P450 family 2 subfamily E member 1)
- CYP2J2 (cytochrome P450 family 2 subfamily J member 2)
- CYP2U1 (cytochrome P450 family 2 subfamily U member 1)
- CYP4A11 (cytochrome P450 family 4 subfamily A member 11)
- CYP4F2 (cytochrome P450 family 4 subfamily F member 2)
- CYP4F3 (cytochrome P450 family 4 subfamily F member 3)
- CYP4F8 (cytochrome P450 family 4 subfamily F member 8)
- EPHX2 (epoxide hydrolase 2)
- GGT1 (gamma-glutamyltransferase 1)
- GPX1 (glutathione peroxidase 1)
- LTA4H (leukotriene A4 hydrolase)
- LTC4S (leukotriene C4 synthase)
- PLA2G4B (phospholipase A2 group IVB)
- PRXL2B (peroxiredoxin like 2B)
- PTGDS (prostaglandin D2 synthase)
- PTGES (prostaglandin E synthase)
- PTGIS (prostaglandin I2 synthase)
- PTGS1 (prostaglandin-endoperoxide synthase 1)
- PTGS2 (prostaglandin-endoperoxide synthase 2)
- TBXAS1 (thromboxane A synthase 1)
